GOBP_CELL_RECOGNITION
Homo sapiens, MSigDB 2026.2.Hs, GO biological process

cell recognition

Exact source: GO:0008037

Members (128):
- ADAM18 (ADAM metallopeptidase domain 18)
- ADAM2 (ADAM metallopeptidase domain 2)
- ADAM32 (ADAM metallopeptidase domain 32)
- ADGRB1 (adhesion G protein-coupled receptor B1)
- ALDOA (aldolase, fructose-bisphosphate A)
- AMIGO1 (adhesion molecule with Ig like domain 1)
- APP (amyloid beta precursor protein)
- ARHGAP35 (Rho GTPase activating protein 35)
- ASTL (astacin like metalloendopeptidase)
- BSG (basigin (Ok blood group))
- C2 (complement C2)
- C3 (complement C3)
- C4A (complement C4A (Chido/Rodgers blood group))
- C4B (complement C4B (Chido/Rodgers blood group))
- C4BPA (complement component 4 binding protein alpha)
- C4BPB (complement component 4 binding protein beta)
- CADM1 (cell adhesion molecule 1)
- CASP3 (caspase 3)
- CCL19 (C-C motif chemokine ligand 19)
- CCL21 (C-C motif chemokine ligand 21)
- CCR7 (C-C motif chemokine receptor 7)
- CD209 (CD209 molecule)
- CD226 (CD226 molecule)
- CD5 (CD5 molecule)
- CD6 (CD6 molecule)
- CD81 (CD81 molecule)
- CD9 (CD9 molecule)
- CDK5R1 (cyclin dependent kinase 5 regulatory subunit 1)
- CFB (complement factor B)
- CFP (complement factor properdin)
- CLEC4M (C-type lectin domain family 4 member M)
- CLEC7A (C-type lectin domain containing 7A)
- CNTN2 (contactin 2)
- CNTN4 (contactin 4)
- CNTN6 (contactin 6)
- CNTNAP2 (contactin associated protein 2)
- CNTNAP3 (contactin associated protein family member 3)
- COLEC10 (collectin subfamily member 10)
- COLEC11 (collectin subfamily member 11)
- COLEC12 (collectin subfamily member 12)
- CRP (C-reactive protein)
- CRTAC1 (cartilage acidic protein 1)
- CRTAM (cytotoxic and regulatory T cell molecule)
- DCST1 (DC-STAMP domain containing 1)
- DCST2 (DC-STAMP domain containing 2)
- DSCAM (DS cell adhesion molecule)
- DSCAML1 (DS cell adhesion molecule like 1)
- EFNA5 (ephrin A5)
- EMB (embigin)
- EPHA3 (EPH receptor A3)
- EPHA4 (EPH receptor A4)
- EPHA5 (EPH receptor A5)
- EPHB2 (EPH receptor B2)
- EPHB3 (EPH receptor B3)
- FCN1 (ficolin 1)
- FCN2 (ficolin 2)
- FCN3 (ficolin 3)
- FER1L5 (fer-1 like family member 5)
- FETUB (fetuin B)
- FREY1 (Frey regulator of sperm-oocyte fusion 1)
- FUT3 (fucosyltransferase 3 (Lewis blood group))
- GAP43 (growth associated protein 43)
- GZMK (granzyme K)
- HAVCR2 (hepatitis A virus cellular receptor 2)
- IGLON5 (IgLON family member 5)
- IGSF9 (immunoglobulin superfamily member 9)
- IZUMO1 (izumo sperm-oocyte fusion 1)
- IZUMO1R (IZUMO1 receptor, JUNO)
- LBP (lipopolysaccharide binding protein)
- LGALS3 (galectin 3)
- LY6K (lymphocyte antigen 6 family member K)
- MASP1 (MBL associated serine protease 1)
- MASP2 (MBL associated serine protease 2)
- MBL2 (mannose binding lectin 2)
- MEGF8 (multiple EGF like domains 8)
- MSN (moesin)
- MYO18A (myosin XVIIIA)
- MYPN (myopalladin)
- NCR3 (natural cytotoxicity triggering receptor 3)
- NEDD9 (neural precursor cell expressed, developmentally down-regulated 9)
- NEXN (nexilin F-actin binding protein)
- NPTN (neuroplastin)
- NRCAM (neuronal cell adhesion molecule)
- NTM (neurotrimin)
- OPCML (opioid binding protein/cell adhesion molecule like)
- PAEP (progestagen associated endometrial protein)
- PALLD (palladin, cytoskeletal associated protein)
- PCDH12 (protocadherin 12)
- PCDHA7 (protocadherin alpha 7)
- PCDHB6 (protocadherin beta 6)
- PCSK4 (proprotein convertase subtilisin/kexin type 4)
- PECAM1 (platelet and endothelial cell adhesion molecule 1)
- PLA2G5 (phospholipase A2 group V)
- PLXND1 (plexin D1)
- PRF1 (perforin 1)
- PRSS37 (serine protease 37)
- PRSS55 (serine protease 55)
- ROBO1 (roundabout guidance receptor 1)
- ROBO2 (roundabout guidance receptor 2)
- ROBO3 (roundabout guidance receptor 3)
- ROBO4 (roundabout guidance receptor 4)
- RTN4 (reticulon 4)
- SCARB1 (scavenger receptor class B member 1)
- SEMA5A (semaphorin 5A)
- SFTPA1 (surfactant protein A1)
- SPA17 (sperm autoantigenic protein 17)
- SPACA4 (sperm acrosome associated 4)
- SPACA6 (sperm acrosome associated 6)
- SPAM1 (sperm adhesion molecule 1)
- SPESP1 (sperm equatorial segment protein 1)
- SPPL2C (signal peptide peptidase like 2C)
- ST6GALNAC6 (ST6 N-acetylgalactosaminide alpha-2,6-sialyltransferase 6)
- TEX101 (testis expressed 101)
- TMEM81 (transmembrane protein 81)
- TNFRSF21 (TNF receptor superfamily member 21)
- TNN (tenascin N)
- TREM2 (triggering receptor expressed on myeloid cells 2)
- UBAP2L (ubiquitin associated protein 2 like)
- VCAN (versican)
- VDAC2 (voltage dependent anion channel 2)
- YWHAZ (tyrosine 3-monooxygenase/tryptophan 5-monooxygenase activation protein zeta)
- ZAN (zonadhesin)
- ZP1 (zona pellucida glycoprotein 1)
- ZP2 (zona pellucida glycoprotein 2)
- ZP3 (zona pellucida glycoprotein 3)
- ZP4 (zona pellucida glycoprotein 4)
- ZPBP (zona pellucida binding protein)
- ZPBP2 (zona pellucida binding protein 2)
